Organism: Mus musculus
Source: Alliance of Genome Resources curated wild-type expression (part 2 of 2)
Aspect: anatomical structure

Genes expressed here, continued:
- Eef1a2: (TS28, RT-PCR)
- Fbxl22: (TS28, knock-in reporter) PMID:24194600
- Barx1 (BarH-like homeobox 1): (TS20, RNA in situ) PMID:18577384; (TS22, RNA in situ) PMID:18577384
- Prkar2a: (TS28, RT-PCR)
- Mtmr1: (TS28, RT-PCR)
- Cd40: (TS28, RT-PCR)
- Cd7: (TS28, RT-PCR)
- Ywhah: (TS28, RT-PCR)
- Fnta: (TS28, knock-in reporter) PMID:24194600; (TS28, RT-PCR)
- Chgb: (TS28, RT-PCR)
- Gpa33: (TS28, northern) PMID:10960348
- Nutf2 (nuclear transport factor 2): (TS28, knock-in reporter) PMID:24194600
- Tkt: (TS28, RT-PCR)
- Med28: (TS28, knock-in reporter) PMID:24194600
- Hspa5: (TS28, RT-PCR)
- Edn2: (TS28, knock-in reporter) PMID:24194600
- Adcy7: (TS28, RT-PCR)
- Entpd8: (TS28, knock-in reporter) PMID:24194600
- Gad2: (TS28, RT-PCR)
- Peli1: (TS28, knock-in reporter) PMID:24194600
- Il2rg: (TS28, RT-PCR)
- Socs1: (TS28, knock-in reporter) PMID:24194600
- R3hdm1: (TS28, knock-in reporter) PMID:24194600
- Slc11a1: (TS28, RT-PCR)
- Vps35: (TS28, RT-PCR)
- Bcl2l2 (BCL2-like 2): (TS28, RT-PCR)
- Ckb: (TS28, knock-in reporter) PMID:24194600
- Hadh: (TS28, RT-PCR)
- Adcyap1r1: (TS28, knock-in reporter) PMID:24194600
- Azgp1: (TS28, RT-PCR)
- Galr1: (TS28, RT-PCR)
- Adamts5: (TS28, RT-PCR)
- Gsk3b: (TS28, RT-PCR)
- Arap1: (TS28, knock-in reporter) PMID:24194600
- Ube2g1: (TS28, knock-in reporter) PMID:24194600
- Tubb5: (TS28, RT-PCR)
- Adamts4: (TS28, RT-PCR)
- Cacnb3: (TS28, RT-PCR)
- Smc2: (TS28, RT-PCR)
- Gdnf: (TS28, RT-PCR)
- Lamb3: (TS28, RT-PCR)
- Plpp6: (TS28, knock-in reporter) PMID:24194600
- Mnat1: (TS28, RT-PCR)
- Cyp7b1: (TS28, RT-PCR)
- Grik5: (TS28, RT-PCR)
- Stat5a: (TS28, RT-PCR)
- Lgi4: (TS28, knock-in reporter) PMID:24194600
- Ache: (TS28, RT-PCR)
- Faf1: (TS28, RT-PCR)
- Prkacb: (TS28, RT-PCR)
- Gabra3: (TS28, RT-PCR)
- Csnk2a1: (TS28, RT-PCR)
- Psmf1: (TS28, knock-in reporter) PMID:24194600
- Sox2: (TS28, RT-PCR)
- Esr1: (TS28, RT-PCR)
- Dvl2: (TS28, RT-PCR)
- Adk: (TS28, RT-PCR)
- Btnl2: (TS28, RT-PCR) PMID:10803852
- Sox4: (TS28, RT-PCR)
- Limk1: (TS28, RT-PCR)
- Hspg2: (TS28, RT-PCR)
- Prpf18: (TS28, knock-in reporter) PMID:24194600
- Sox8: (TS28, RT-PCR)
- Drd3: (TS28, RT-PCR)
- Nos2: (TS28, RT-PCR)
- Aurkb: (TS28, RT-PCR)
- Tmed10: (TS28, knock-in reporter) PMID:24194600
- Nefl: (TS28, RT-PCR)
- Faim2: (TS28, RT-PCR)
- Arih2: (TS28, knock-in reporter) PMID:24194600
- Avpr1b: (TS28, RT-PCR)
- Slc6a9: (TS28, RT-PCR)
- Fzd2: (TS28, knock-in reporter) PMID:24194600
- Sstr1: (TS28, RT-PCR)
- Ppm1g: (TS28, RT-PCR)
- Bad (BCL2-associated agonist of cell death): (TS28, RT-PCR)
- Dpm3: (TS28, knock-in reporter) PMID:24194600
- Prkab1: (TS28, knock-in reporter) PMID:24194600
- Hgf: (TS28, RT-PCR)
- Eno2: (TS28, RT-PCR)
- Trp53: (TS28, RT-PCR)
- Erbb3: (TS28, RT-PCR)
- Klf14: (TS28, knock-in reporter) PMID:24194600
- Sugt1: (TS28, knock-in reporter) PMID:24194600
- Spata2: (TS28, knock-in reporter) PMID:24194600
- Mrpl47: (TS28, knock-in reporter) PMID:24194600
- Npsr1: (TS28, knock-in reporter) PMID:24194600
- Oprl1: (TS28, RT-PCR)
- Hoxd3: (TS28, RT-PCR)
- Vcl: (TS28, RT-PCR)
- Arhgef12: (TS28, knock-in reporter) PMID:24194600
- Opn1sw: (TS28, RT-PCR)
- Tmem248 (transmembrane protein 248): (TS28, knock-in reporter) PMID:24194600
- Mdm2: (TS28, RT-PCR)
- Gcsam: (TS28, RT-PCR)
- Tcf7l2 (transcription factor 7 like 2, T cell specific, HMG box): (TS28, northern) PMID:9488439
- Cep83 (centrosomal protein 83): (TS28, knock-in reporter) PMID:24194600
- Adcy6: (TS28, knock-in reporter) PMID:24194600
- Ackr4: (TS28, RT-PCR)
- Rps4x: (TS28, RT-PCR)
- Lpar1: (TS28, RT-PCR)
- Sema3a (sema domain, immunoglobulin domain (Ig), short basic domain, secreted, (semaphorin) 3A): (TS22, RNA in situ) PMID:17362911
- Tubb3: (TS22, immunohistochemistry) PMID:23608456; (TS20, immunohistochemistry) PMID:23608456; 1 more
- Itgb2 (integrin beta 2): (TS28, RT-PCR)
- Mcm7: (TS28, RT-PCR)
- Htr3a: (TS28, RT-PCR)
- Ptpn14: (TS28, knock-in reporter) PMID:24194600
- Mapk1: (TS28, RT-PCR)
- Galp: (TS28, knock-in reporter) PMID:24194600
- Gal (galanin and GMAP prepropeptide): (TS28, RT-PCR); (TS28, knock-in reporter) PMID:24194600
- Clgn: (TS28, RT-PCR)
- Anxa5: (TS28, RT-PCR)
- Cxcl12: (TS28, RT-PCR); (TS28, knock-in reporter) PMID:24194600
- Tcf7l1: (TS28, northern) PMID:9488439
- Unc13b (unc-13 homolog B): (TS28, knock-in reporter) PMID:24194600
- 2210408I21Rik: (TS28, knock-in reporter) PMID:24194600
- Notch1: (TS28, RT-PCR)
- Utrn: (TS28, RT-PCR)
- Zfp119a: (TS28, knock-in reporter) PMID:24194600
- Ranbp2: (TS28, knock-in reporter) PMID:24194600
- Twsg1: (TS28, RT-PCR)
- Abi3bp: (TS28, knock-in reporter) PMID:24194600
- Ngf: (TS28, RT-PCR)
- Slc35g1: (TS28, knock-in reporter) PMID:24194600
- Ccnd1 (cyclin D1): (TS28, RT-PCR)
- Mettl28: (TS28, knock-in reporter) PMID:24194600
- Adgre5: (TS28, RT-PCR)
- Cnr1: (TS28, knock-in reporter) PMID:24194600; (TS28, RT-PCR)
- Hars1: (TS28, RT-PCR)
- Src: (TS28, RT-PCR)
- Tsg101: (TS28, RT-PCR)
- Pkib: (TS28, RT-PCR)
- Ppp4r2: (TS28, knock-in reporter) PMID:24194600
- Idh2: (TS28, RT-PCR)
- Hbb-bh2: (TS28, knock-in reporter) PMID:24194600
- Ccr5: (TS28, RT-PCR)
- Sst: (TS28, knock-in reporter) PMID:24194600
- Fzd6: (TS28, RT-PCR)
- Npr3: (TS28, knock-in reporter) PMID:24194600
- Cd44: (TS28, RT-PCR)
- Psme1: (TS28, knock-in reporter) PMID:24194600
- Ube2h: (TS28, RT-PCR)
- Prkca (protein kinase C, alpha): (TS28, RT-PCR)
- Adamts15: (TS28, knock-in reporter) PMID:24194600
- Ctcf (CCCTC-binding factor): (TS28, RT-PCR)
- Ptk6: (TS27, RNase protection) PMID:7838533; (TS28, RNase protection) PMID:7838533; 1 more
- Xk: (TS28, knock-in reporter) PMID:24194600
- Pglyrp3: (TS28, immunohistochemistry) PMID:15177568
- Spink2: (TS28, knock-in reporter) PMID:24194600
- F7: (TS28, RT-PCR)
- Thbs1: (TS28, knock-in reporter) PMID:24194600
- Naip1: (TS28, RT-PCR)
- Abcg1: (TS28, RT-PCR)
- Iws1: (TS28, immunohistochemistry) PMID:30208029
- Vegfa: (TS28, RT-PCR)
- Ppard: (TS28, RT-PCR)
- B3galt2: (TS28, RT-PCR)
- Mtcp1: (TS28, RT-PCR)
- Vti1a: (TS28, knock-in reporter) PMID:24194600
- Ednrb: (TS20, RNA in situ) PMID:9895385
- Dctn2: (TS28, knock-in reporter) PMID:24194600
- Mag: (TS28, RT-PCR)
- C9orf72: (TS28, knock-in reporter) PMID:24194600
- Zfp36l1: (TS28, RT-PCR)
- Lrrc8a (leucine rich repeat containing 8A VRAC subunit A): (TS28, knock-in reporter) PMID:24194600
- mt-Nd3: (TS28, RT-PCR)
- Igh-V7183 (immunoglobulin heavy chain (V7183 family)): (TS28, RT-PCR)
- Ackr5: (TS28, knock-in reporter) PMID:24194600
- Pml: (TS28, RT-PCR)
- Ada: (TS28, RT-PCR)
- Ch25h: (TS28, knock-in reporter) PMID:24194600
- D1Pas1: (TS28, knock-in reporter) PMID:24194600
- Igf2: (TS28, RT-PCR)
- Psen1: (TS28, RT-PCR)
- Gpr65: (TS28, RT-PCR)
- Cd53: (TS28, RT-PCR)
- Penk: (TS28, RT-PCR); (TS28, knock-in reporter) PMID:24194600
- Slc35b4: (TS28, knock-in reporter) PMID:24194600
- Strn4: (TS28, knock-in reporter) PMID:24194600
- Pafah1b3: (TS28, RT-PCR)
- Rnf121: (TS28, knock-in reporter) PMID:24194600
- Aard: (TS28, knock-in reporter) PMID:24194600
- Cul4a: (TS28, knock-in reporter) PMID:24194600
- Map3k1: (TS28, RT-PCR)
- Psap: (TS28, RT-PCR)
- Rgs4 (regulator of G-protein signaling 4): (TS28, RT-PCR)
- Ilk: (TS28, RT-PCR)
- Ntf3: (TS28, knock-in reporter) PMID:20387078
- Cdk5: (TS28, RT-PCR)
- Twist1: (TS28, RT-PCR) PMID:7547472
- Drd4: (TS28, RT-PCR)
- Notch4: (TS28, RT-PCR)
- Gnb1: (TS28, RT-PCR)
- Cdx1: (TS28, northern) PMID:18093975; (TS28, RNase protection) PMID:7910823; 1 more
- Prkcz: (TS28, RT-PCR)
- Gsdmd: (TS28, northern) PMID:17350798
- Retsat: (TS28, knock-in reporter) PMID:24194600
- Edn3: (TS20, RNA in situ) PMID:9895385; (TS24, RNA in situ) PMID:9895385
- Pdgfa: (TS28, RT-PCR)
- Isx (intestine specific homeobox): (TS28, northern) PMID:18093975; (TS28, northern) PMID:16971476
- Tac2: (TS28, RT-PCR)
- Tgfa: (TS28, RT-PCR)
- Ihh: (TS28, RT-PCR)
- Wnt11: (TS28, RT-PCR)
- Slc6a11: (TS28, RT-PCR)
- Hspa4l: (TS28, RT-PCR)
- Kif2c: (TS28, knock-in reporter) PMID:24194600
- Dio1: (TS28, RT-PCR)
- Trpc6: (TS28, knock-in reporter) PMID:24194600
- Prap1: (TS28, RT-PCR)
- Ptk2: (TS28, RT-PCR)
- Chga: (TS28, RT-PCR)
- Mapk3: (TS28, RT-PCR)
- Hoxc8: (TS28, RT-PCR)
- Trbv14: (TS28, RT-PCR)
- Jazf1: (TS28, knock-in reporter) PMID:24194600
- Aldh1l1: (TS28, knock-in reporter) PMID:24194600
- Wnt5b: (TS28, RT-PCR)
- Prlr: (TS28, RT-PCR)
- Atf2: (TS28, knock-in reporter) PMID:24194600
- Sacm1l: (TS28, knock-in reporter) PMID:24194600
- Acbd3: (TS28, knock-in reporter) PMID:24194600
- Dag1 (dystroglycan 1): (TS28, RT-PCR)
- Inpp5e: (TS28, knock-in reporter) PMID:24194600
- Sumo1: (TS28, knock-in reporter) PMID:24194600
- Hoxb9 (homeobox B9): (TS28, RT-PCR)
- Itga7: (TS28, RT-PCR)
- Kcnma1: (TS28, RT-PCR)
- Ccr4: (TS28, RT-PCR)
- Pcp4l1: (TS28, knock-in reporter) PMID:24194600
- Cd14: (TS28, RT-PCR)
- Scn11a: (TS28, RT-PCR)
- Eno3: (TS28, RT-PCR)
- Shc3: (TS28, RT-PCR)
- Ccnb1 (cyclin B1): (TS28, RT-PCR)
- Hoxb5: (TS28, RT-PCR)
- Flii: (TS28, knock-in reporter) PMID:24194600
- Hspa1l: (TS28, RT-PCR)
- Mid1ip1: (TS28, knock-in reporter) PMID:24194600
- Ctsc: (TS28, RT-PCR)
- Slc18a1: (TS28, RT-PCR)
- Gpx1: (TS28, knock-in reporter) PMID:24194600
- H2-DMb1: (TS28, RT-PCR)
- Gsdme (gasdermin E): (TS28, RT-PCR)
- Htr7: (TS28, RT-PCR)
- Grm3: (TS28, RT-PCR)
- Atp8a1: (TS28, RT-PCR)
- Scn9a: (TS28, RT-PCR)
- Tyms: (TS28, knock-in reporter) PMID:24194600
- Slc26a2: (TS28, RT-PCR)
- Prkcg: (TS28, RT-PCR)
- Antkmt: (TS28, knock-in reporter) PMID:24194600
- Bdkrb1: (TS28, RT-PCR)
- Pcgf2: (TS28, knock-in reporter) PMID:24194600
- Hoxa2: (TS28, RT-PCR)
- Igh-8: (TS28, RT-PCR)
- Rara: (TS28, RT-PCR)
- Dgcr2: (TS28, RT-PCR)
- Prkd1: (TS28, RT-PCR)
- Htr4: (TS28, RT-PCR)
- Spata6: (TS28, knock-in reporter) PMID:24194600
- Slc39a5: (TS28, knock-in reporter) PMID:24194600
- Notch2: (TS28, RT-PCR)
- Ptpro (protein tyrosine phosphatase receptor type O): (TS28, RT-PCR)
- Sqle: (TS28, RT-PCR)
- Irf9: (TS28, RT-PCR)
- Ikzf3: (TS28, knock-in reporter) PMID:24194600
- Ankfy1: (TS28, knock-in reporter) PMID:24194600
- Adrb1: (TS28, RT-PCR)
- Nf1: (TS28, RT-PCR)
- Ak2: (TS28, RT-PCR)
- Laptm5: (TS28, RT-PCR)
- Plat: (TS28, knock-in reporter) PMID:24194600
- Efemp2: (TS28, RT-PCR)
- Ptpn11 (protein tyrosine phosphatase, non-receptor type 11): (TS28, RT-PCR)
- Mtmr2: (TS28, RT-PCR)
- Capn7: (TS28, RT-PCR)
- B3gnt2: (TS28, RT-PCR)
- Ntsr1: (TS28, RT-PCR)
- Pitx2 (paired-like homeodomain transcription factor 2): (TS22, RNA in situ) PMID:9707115; (TS22, RNA in situ) PMID:22819677; 1 more
- Calb2: (TS28, RT-PCR)
- Grk5: (TS28, RT-PCR)
- Wnt2b: (TS28, knock-in reporter) PMID:24194600
- Hacl1: (TS28, knock-in reporter) PMID:24194600
- Lamtor1: (TS28, knock-in reporter) PMID:24194600
- Usp10: (TS28, RT-PCR)
- Gla (galactosidase, alpha): (TS28, RT-PCR)
- Ccna2: (TS28, RT-PCR)
- Rbp4: (TS28, knock-in reporter) PMID:24194600
- Itga6: (TS28, RT-PCR)
- Cd247: (TS28, RT-PCR)
- Prdx2: (TS28, RT-PCR)
- Celsr2: (TS28, RT-PCR)
- Fzd8: (TS28, RT-PCR)
- Clspn: (TS28, knock-in reporter) PMID:24194600
- Pccb: (TS28, knock-in reporter) PMID:24194600
- Cebpz: (TS28, RT-PCR)
- Fabp6: (TS28, RT-PCR)
- Cdkn1a: (TS28, knock-in reporter) PMID:24194600
- Stat1: (TS28, RT-PCR)
- Ptch2: (TS28, RT-PCR)
- Ddit3: (TS28, knock-in reporter) PMID:24194600
- Rnase1: (TS28, RT-PCR)
- Adcy3: (TS28, RT-PCR)
- P2ry1 (purinergic receptor P2Y, G-protein coupled 1): (TS28, RT-PCR)
- Prkch: (TS28, RT-PCR)
- Id1: (TS28, RT-PCR)
- Pde1b: (TS28, RT-PCR)
- Cp: (TS28, RT-PCR)
- Edn1: (TS28, RT-PCR)
- Ddx3x: (TS28, RT-PCR)
- Lmnb1: (TS28, RT-PCR)
- Hddc3: (TS28, knock-in reporter) PMID:24194600
- Sgpl1: (TS28, knock-in reporter) PMID:24194600
- Arhgef15: (TS28, knock-in reporter) PMID:24194600
- Wnt5a: (TS28, RT-PCR)
- Cdx2: (TS28, northern) PMID:18093975; (TS28, northern) PMID:16971476; 4 more
- Lats2: (TS28, RT-PCR)
- Abcg8: (TS28, knock-in reporter) PMID:24194600
- Dbn1 (drebrin 1): (TS28, knock-in reporter) PMID:24194600
- Il6ra: (TS28, knock-in reporter) PMID:24194600
- Rln1: (TS28, knock-in reporter) PMID:24194600
- Izumo1r: (TS28, knock-in reporter) PMID:24194600
- Zfp354a: (TS28, RT-PCR)
- Tgfbr1: (TS28, RT-PCR)
- Dmp1: (TS28, knock-in reporter) PMID:24194600
- Oaz1: (TS28, RT-PCR)
- Cox4i1: (TS28, RT-PCR)
- Nudt19 (nudix hydrolase 19): (TS28, knock-in reporter) PMID:24194600
- Rida: (TS28, RT-PCR)
- Gria1: (TS28, RT-PCR)
- Igkc: (TS28, RT-PCR)
- Bcl6: (TS28, RT-PCR)
- Tff3: (TS28, RT-PCR)
- Trpm5: (TS28, RT-PCR)
- Kcnj3: (TS28, RT-PCR)
- Rasd1: (TS28, knock-in reporter) PMID:24194600
- Ptgir: (TS28, RT-PCR)
- Selenbp1: (TS28, knock-in reporter) PMID:24194600
- Oxtr: (TS28, knock-in reporter) PMID:24194600
- Lmbr1l: (TS28, RT-PCR)
- Gpr83 (G protein-coupled receptor 83): (TS28, RT-PCR)
- Brca1: (TS28, RT-PCR)
- Tmub2: (TS28, knock-in reporter) PMID:24194600
- Sema5a: (TS28, RT-PCR)
- Htr2b: (TS28, RT-PCR)
- Axl: (TS28, RT-PCR)
- Prkar1b: (TS28, RT-PCR)
- Cck: (TS28, RT-PCR); (TS28, knock-in reporter) PMID:24194600
- Tgm3: (TS28, knock-in reporter) PMID:24194600
- Dvl3: (TS28, RT-PCR)
- Rmp64: (TS28, knock-in reporter) PMID:24194600
- Cdc42: (TS28, RT-PCR)
- Bmp8a: (TS28, RT-PCR)
- Casp12: (TS28, RT-PCR)
- Ccng1 (cyclin G1): (TS28, RT-PCR)
- Ppm1f: (TS28, RT-PCR)
- Akr1c14: (TS28, knock-in reporter) PMID:24194600
- Tnfrsf8: (TS28, RT-PCR)
- Crip1: (TS28, RT-PCR)
- Gnpda2: (TS28, knock-in reporter) PMID:24194600
- Cdh1 (cadherin 1): (TS28, RT-PCR)
- Fabp3: (TS28, RT-PCR)
- Ptgdr (prostaglandin D receptor): (TS28, RT-PCR)
- H2-D1: (TS28, RT-PCR)
- Cul5 (cullin 5): (TS28, knock-in reporter) PMID:24194600
- Myl6: (TS28, RT-PCR)
- Unc45a: (TS28, knock-in reporter) PMID:24194600
- B3galnt1: (TS28, RT-PCR)
- Ghrh: (TS28, RT-PCR)
- Apln: (TS28, knock-in reporter) PMID:24194600
- Pon1: (TS28, RT-PCR)
- Camk2b: (TS28, RT-PCR)
- Jak2 (Janus kinase 2): (TS28, RT-PCR)
- Rarg: (TS28, RT-PCR)
- Fzd10: (TS28, RT-PCR)
- Cd22: (TS28, RT-PCR)
- Jup: (TS28, RT-PCR)
- Uchl1 (ubiquitin carboxy-terminal hydrolase L1): (TS28, RT-PCR)
- Pum2: (TS28, knock-in reporter) PMID:24194600
- Grb2: (TS28, RT-PCR)
- Slc6a12: (TS28, RT-PCR)
- Aplnr (apelin receptor): (TS28, knock-in reporter) PMID:24194600
- Lhb: (TS28, RT-PCR)
- Rps29: (TS28, RT-PCR)
- Ubxn2a (UBX domain protein 2A): (TS28, knock-in reporter) PMID:24194600
- Pdx1: (TS28, RT-PCR)
- Fzd5: (TS28, knock-in reporter) PMID:24194600

Further genes annotated to more specific terms (42):
- Pvalb (parvalbumin)
- Dhh (desert hedgehog)
- Glrp1 (glutamine repeat protein 1)
- Grin2b (glutamate receptor, ionotropic, NMDA2B (epsilon 2))
- Ager (advanced glycosylation end product-specific receptor)
- Drd2 (dopamine receptor D2)
- Hoxd4 (homeobox D4)
- Krt19 (keratin 19)
- Fras1 (Fraser extracellular matrix complex subunit 1)
- Fgfr2 (fibroblast growth factor receptor 2)
- Htr2c (5-hydroxytryptamine (serotonin) receptor 2C)
- Igf1r (insulin-like growth factor I receptor)
- Wnt1 (WNT family member 1)
- Sox1 (SRY (sex determining region Y)-box 1)
- Fgf10 (fibroblast growth factor 10)
- Shh (sonic hedgehog signaling molecule)
- Kcnj9 (potassium inwardly-rectifying channel, subfamily J, member 9)
- Frem1 (Fras1 related extracellular matrix protein 1)
- Hoxa13 (homeobox A13)
- Sox7 (SRY (sex determining region Y)-box 7)
- Msr1 (macrophage scavenger receptor 1)
- Sstr3 (somatostatin receptor 3)
- Elavl2 (ELAV like RNA binding protein 2)
- Cnr2 (cannabinoid receptor 2)
- Cfi (complement component factor i)
- Bmp4 (bone morphogenetic protein 4)
- Slc2a3 (solute carrier family 2 (facilitated glucose transporter), member 3)
- Frem2 (Fras1 related extracellular matrix protein 2)
- Srms (src-related kinase lacking C-terminal regulatory tyrosine and N-terminal myristylation sites)
- Gria2 (glutamate receptor, ionotropic, AMPA2 (alpha 2))
- Drp2 (dystrophin related protein 2)
- En2 (engrailed 2)
- Mme (membrane metallo endopeptidase)
- Slc1a4 (solute carrier family 1 (glutamate/neutral amino acid transporter), member 4)
- Htr2a (5-hydroxytryptamine (serotonin) receptor 2A)
- Cd27 (CD27 antigen)
- Sis (sucrase isomaltase)
- Camk2a (calcium/calmodulin-dependent protein kinase II alpha)
- Aqp4 (aquaporin 4)
- Kcnj2 (potassium inwardly-rectifying channel, subfamily J, member 2)
- Gad1 (glutamate decarboxylase 1)
- Usp17la (ubiquitin specific peptidase 17-like A)

Structure: cecum
Identifier: EMAPA:35197
Parent terms: part of midgut; part of large intestine
Child terms with annotated genes: apex of cecum (477); cecum epithelium (6); cecum mesenchyme (4)
